Gene set: hepg2
Species: Homo sapiens
Database: Harmonizome dataset GeneRIF Biological Term Annotations
Set type: biological term
Association: gene-biological term associations from literature-supported statements describing functions of genes
Measurement: association by literature curation

Genes (378):
ABCA1, ABCB1, ABCG1, ABCG2, ACACA, ACACB, ACAT1, ACO1, ACSL3, ADAM10, ADAM8, ADH4, ADIPOQ, ADIPOR1, ADM, AFP, AGER, AHR, AKT1, ALB, AMPD2, ANXA7, APEX1, API5, APOA1,
APOB, APOBEC1, APOC1, APOC2, APOC3, APOM, APOO, ARF6, ARNT, ASNS, ATF4, ATF5, ATG5, ATP1A1, ATP8B1, AURKA, BAG3, BATF3, BAX, BCL2, BCL2L1, BDNF, BECN1, BHMT, BIRC5,
BTG2, C1QBP, C3, C7, CALM1, CARTPT, CASP3, CASP4, CASP8, CASP9, CAT, CCL2, CCND1, CCNDBP1, CD44, CDH1, CDK1, CDK2, CDKN1A, CDKN1B, CDKN2A, CDKN2B, CEACAM1, CEBPB, CELF1,
CPB2, CPT1A, CREB1, CREM, CRP, CTNNB1, CTSB, CXCL12, CXCL17, CXCL8, CXCR4, CYP1A1, CYP26A1, CYP2B6, CYP2E1, CYP3A4, CYP7A1, DAXX, DDIT3, DHRS2, DICER1, DUSP1, E2F1, E2F3, EBF3,
ECHS1, EDEM1, EGF, EGFR, EGLN3, EGR1, EIF2AK2, ELANE, ELF1, EPHX2, EPO, EPOR, ERCC1, EZR, F2, F2RL1, FAM110C, FASN, FGB, FGF2, FGF21, FGFR2, FGG, FHIT, FLI1,
FLNA, FMO1, FOXA1, FOXA2, FOXA3, FRK, FTCD, FUT6, GAB1, GADD45A, GADD45B, GADD45G, GDF15, GFER, GGT1, GHRL, GHSR, GJB1, GPC3, GRB2, GRP, GRPR, GSK3B, GSN, GSTA4,
H3-4, H3C6, HAMP, HDAC1, HDGF, HEPACAM, HFE, HGF, HIF1A, HMGB1, HMGCR, HMOX1, HNF4A, HNRNPA1, HPR, HSD17B10, HSF1, HSP90B1, HSPA1A, HSPA5, HSPD1, ICAM1, IER3IP1, IFNG, IGF1,
IGF1R, IGF2, IL10, IL1B, IL1RAP, IL6, ING4, INS, IQGAP1, IQSEC1, IRS1, IRS4, ITGA5, JTB, JUN, JUNB, KCNJ11, KDM1A, KDM3A, KL, KLF6, KLF8, KRT17, LAMTOR5, LCN2,
LDLR, LEP, LGALS3, LIPC, MAL2, MAOB, MAP2K1, MAP2K2, MAP2K3, MAP2K6, MAP2K7, MAP3K11, MAP4K4, MAPK1, MAPK14, MAPK3, MAPK8, MAT2A, MAVS, MBP, MDK, MET, MICA, MIF, MIR1-1,
MIR1301, MIR130A, MIR16-1, MIR18A, MIR192, MIR203A, MIR206, MIR21, MIR223, MIR224, MIR34A, MIR581, MIR613, MLXIPL, MMP1, MMP9, MPP3, MTHFR, MTOR, MYC, MYO5C, NAMPT, NANOG, NEWENTRY, NFATC1,
NFE2L2, NFKB1, NOS2, NQO1, NR0B2, NR1H3, NR1H4, NR1I2, NR3C1, OCLN, OGT, ORAI1, OSBPL10, OSM, PARP1, PCBP1, PCK2, PCNA, PCSK9, PF4, PIM2, PIN4, PIWIL2, PLD2, PML,
PON1, PPARA, PPARD, PPARG, PPARGC1A, PPP2CA, PRDX1, PRKAA2, PRKACA, PRKCA, PRKCD, PRKCE, PRKDC, PROS1, PSMD4, PSMD9, PTEN, PTGS2, PTTG1, RAB8A, RB1, RDH10, RDX, RELA, RETN,
RGN, RHBDD1, RNF181, RORA, RPS6KA5, RRM2B, S100A6, S100A9, SAA1, SCARB1, SDC1, SDC4, SELENOS, SERPINE1, SERPINF1, SHBG, SIRT1, SIRT6, SKIL, SKP2, SLC22A4, SLC22A5, SLC23A1, SLC23A2, SLC25A1,
SLC25A20, SLC2A1, SLC35B3, SLC35B4, SLC39A14, SLC39A6, SLC9A6, SMAD2, SMAD3, SMAD4, SMYD3, SOAT1, SOCS3, SOD1, SOD2, SOS1, SOX14, SOX17, SOX4, SP1, SPG21, SREBF1, SREBF2, SRF, STAT1,
STAT2, STAT3, STAT5B, STIM1, SULT1A1, SULT1E1, TAGLN, TERF2IP, TERT, TGFA, THY1, TIGAR, TJP1, TLR2, TNF, TP53, TRPC1, TXLNG, TXN, UCP1, UGT1A1, URGCP, USF1, USP22, VEGFA,
XRCC1, ZBTB7A, ZNF224
